Organism: Homo sapiens
Source: DoRothEA
Confidence scale: A (highest, curated) to E (lowest, predicted from motifs or co-expression)

Confidence A, negative mode of regulation (11):
- BTG2 (BTG anti-proliferation factor 2)
- CD24 (CD24 molecule)
- CDKN1B (cyclin dependent kinase inhibitor 1B)
- CRH (corticotropin releasing hormone)
- CTNNB1 (catenin beta 1)
- CYP1A1 (cytochrome P450 family 1 subfamily A member 1)
- CYP2C19 (cytochrome P450 family 2 subfamily C member 19)
- NQO1 (NAD(P)H quinone dehydrogenase 1)
- OXT (oxytocin/neurophysin I prepropeptide)
- PTMA (prothymosin alpha)
- TP53 (tumor protein p53)

Confidence A, positive mode of regulation (145):
TERT, IGF1, MB, ATP2B2, JUN, ATP2B1, MACROD1, MTA3, NBPF4, CYP1B1, SEC61B, F12, TFF1, CXCL8, MYC, TRIM16, KRT37, KRT15, KDR, CD86, ESRRA, FOXP1, PLAC1, NFIB, KAT2B,
STAT5A, BCL2, GREB1, AR, REN, SERPINB9, KRT18, B4GALNT2, ZMYND8, HSPB1, MICB, NCOA3, SLC8A1, RARA, POFUT1, GSN, CDH1, FOXC1, CRYZ, YWHAQ, TNFRSF11B, HOXA10, PRL, SMARCA2, GADD45G,
NOL3, NRF1, FOSL1, PPARD, CLDN4, SLC8A2, EDN3, C3, RET, BCL9, NEK6, CEACAM3, FBLN1, CCT6B, NBPF1, GRIN2D, TGFA, PBX1, NBPF15, CRHBP, FBLN2, AVP, ANGPTL4, TYMS, CAD,
MMP13, ABCG2, KRT19, LGALS8, CHAT, EGF, NCOA1, MDM2, SLC8A3, CAPN2, RUNX2, VEGFA, NOS3, KRT13, CAV1, NID2, CTSD, TAC3, POR, TNIP1, EBAG9, PMAIP1, NOTCH2NLA, SERPINE1, FOS,
CAV2, CCND1, PPARG, CYP19A1, TFAP2C, NR5A2, ITGA2, NOTCH2, BMP6, APOA1, JUNB, ERG, AKT1, SRC, AXIN2, PSG1, E2F1, WNT7A, SPARC, TSC22D3, SP3, CXCL12, SOCS3, BLM, MYB,
LTF, CDKN1A, CEBPB, SP1, CCN5, TRH, FOXO1, EGFR, ITGB1, IGFBP4, UGT2B15, ZFHX3, PELP1, PTPRG, AKT2, ATP2B4, ARID5B, ADORA1, PGR, SPATA2

Transcription factor: ESR1 (estrogen receptor 1)
